Module: M16.88 Erythrocytes
Species: Homo sapiens
Database: BloodGen3 blood transcription modules
Module aggregate: A36
Method: co-expression across 16 blood transcriptome conditions

Genes (23):
- SNHG11 (small nucleolar RNA host gene 11)
- LOC646531
- LOC731777
- PHF1 (PHD finger protein 1)
- BABAM1 (BRISC and BRCA1 A complex member 1)
- HBG2 (hemoglobin subunit gamma 2)
- ADORA3 (adenosine A3 receptor)
- RGS10 (regulator of G protein signaling 10)
- PRR15L (proline rich 15 like)
- COPS2 (COP9 signalosome subunit 2)
- POMGNT2 (protein O-linked mannose N-acetylglucosaminyltransferase 2 (beta 1,4-))
- CCL5 (C-C motif chemokine ligand 5)
- AKAP7 (A-kinase anchoring protein 7)
- RPA1 (replication protein A1)
- HBA2 (hemoglobin subunit alpha 2)
- RPS15A (ribosomal protein S15a)
- CTSE (cathepsin E)
- HBG1 (hemoglobin subunit gamma 1)
- YIPF6 (Yip1 domain family member 6)
- DCAF11 (DDB1 and CUL4 associated factor 11)
- LOC651894
- SRSF8 (serine and arginine rich splicing factor 8)
- PPDPF (pancreatic progenitor cell differentiation and proliferation factor)
